Organism: Mus musculus
Source: Gene Ontology annotations
Aspect: biological process
Evidence codes: IBA biological aspect of ancestor; IEA electronic annotation; IMP mutant phenotype; ISO sequence orthology; ISS sequence or structural similarity

Genes annotated directly (4):
- Odc1 (ornithine decarboxylase, structural 1): involved in, IMP PMID:21809076; IMP PMID:6796085
- Srm: involved in, ISS; IBA; IEA; ISO
- Amd2 (S-adenosylmethionine decarboxylase 2): involved in, IEA; IBA; ISO
- Amd1 (S-adenosylmethionine decarboxylase 1): involved in, IMP PMID:11856372; IMP PMID:22391449; IEA; IBA; 1 more

GO term: spermidine biosynthetic process
The chemical reactions and pathways resulting in the formation of spermidine, N-(3-aminopropyl)-1,4-diaminobutane.
Identifier: GO:0008295
Synonyms: spermidine anabolism; spermidine biosynthesis; spermidine formation; spermidine synthesis
Parent terms: is a polyamine biosynthetic process; is a spermidine metabolic process
